Module: TBA (M184.1)
Species: Homo sapiens
Database: Blood transcription modules (Li and others, 2014)

Genes (11):
- INS (insulin)
- FOXL1 (forkhead box L1)
- ADAMTSL2 (ADAMTS like 2)
- TRPM4 (transient receptor potential cation channel subfamily M member 4)
- MAP3K10 (mitogen-activated protein kinase kinase kinase 10)
- CDKN2B (cyclin dependent kinase inhibitor 2B)
- CARD10 (caspase recruitment domain family member 10)
- WNT11 (Wnt family member 11)
- MAPK8IP2 (mitogen-activated protein kinase 8 interacting protein 2)
- PSD (pleckstrin and Sec7 domain containing)
- DLG4 (discs large MAGUK scaffold protein 4)
